Endothelial cells
Mus musculus, PanglaoDB

Organ: Vasculature
Germ layer: Mesoderm

Canonical markers (185):
Abcb1a Abcg2 Ackr1 Ackr5 Acvrl1 Adamts1 Adgrf5 Adgrl4 Apln Aplnr Apold1 Aqp1 Aqp7 Arhgef15 Bdp1 Birc2 Bmp2 Bmx Btnl9 C1qtnf1 C7 Ca4 Calcrl Card10 Casz1
Cav1 Ccl19 Ccn2 Cd300lg Cd34 Cd46 Cd55 Cd82 Cd9 Cd93 Cdh5 Cdkn1c Chst1 Clca3a1 Cldn5 Clec14a Clec1b Clec4g Clic4 Crhbp Cxcl1 Cyp1b1 Dll4 Dnase1l3 Dpp4
Ece1 Ecscr Ednrb Egfl7 Ehd3 Emcn Emp1 Eng Epas1 Erg Esm1 Ets1 Exoc3l F8 Fabp4 Fam167b Fhl2 Fli1 Flt1 Flt4 Foxf1 Foxf2 Gimap5 Gja5 Glycam1
Gng11 Gpihbp1 Gpm6a Hexim1 Hey1 Hspg2 Hyal2 Icam1 Icam2 Id1 Ifi27 Igfbp7 Il1a Inmt Irx3 Itgb3 Elk3 Kcnj8 Kdr Klk1 Lifr Tbx1 Lox Ltc4s Ly6a
Ly6c1 Lyve1 Madcam1 Mcam Meox1 Meox2 Mfsd2a Mgll Mgp Mmrn1 Mmrn2 Myf6 Mylk Nherf2 Nos3 Nostrin Notch4 Npr1 Nrp2 Oit3 Id3 Palmd Pcdh12 Pdgfb Pdpn
Pecam1 Plac8 Plec Plvap Podxl Rbp7 Postn Prkch Procr Prox1 Ptgds Ptprb Ramp3 Rasgrp3 Rasip1 Rgcc Rgs5 Rnase1 Rnd1 Robo4 Rprm S100a10 S100a13 Cd36 Scarf1
Sele Sema3d Sema7a Sgk1 Slc2a1 Slc38a5 Slc7a5 Slco1a4 Slco1c1 Xdh Sox18 Sox7 Sparc Sparcl1 Spns2 Srgn Srpx Stab1 Stab2 Tcf15 Tek Tgfbr2 Thbd Thsd1 Tie1
Timp3 Tm4sf1 Tmem100 Tspan8 Ushbp1 Vcam1 Vegfc Vwa1 Vwf Wfdc1

Other markers (3):
Adora2a, Arap3, Gja4
